Model of Fgf and Wnt crosstalk in tailbud  WP4021
Danio rerio, FishEnrichr library WikiPathways 2018

Set type: genes taking part in a curated pathway

Genes (29):
- dkk1a (dickkopf WNT signaling pathway inhibitor 1a)
- dkk1b (dickkopf WNT signaling pathway inhibitor 1b)
- fgf10a (fibroblast growth factor 10a)
- fgf10b (fibroblast growth factor 10b)
- fgf16 (fibroblast growth factor 16)
- fgf17 (fibroblast growth factor 17)
- fgf19 (fibroblast growth factor 19)
- fgf24 (fibroblast growth factor 24)
- fgf3 (fibroblast growth factor 3)
- fgf4 (fibroblast growth factor 4)
- fgf8a (fibroblast growth factor 8a)
- gsk3ba (glycogen synthase kinase 3 beta, genome duplicate a)
- mapk1 (mitogen-activated protein kinase 1)
- mapk3 (mitogen-activated protein kinase 3)
- notum1a (notum, palmitoleoyl-protein carboxylesterase a)
- pik3ca (phosphatidylinositol-4,5-bisphosphate 3-kinase, catalytic subunit alpha)
- pik3cb (phosphatidylinositol-4,5-bisphosphate 3-kinase, catalytic subunit beta)
- pik3cd (phosphatidylinositol-4,5-bisphosphate 3-kinase, catalytic subunit delta)
- pik3cg (phosphatidylinositol-4,5-bisphosphate 3-kinase, catalytic subunit gamma)
- spred3 (sprouty related EVH1 domain containing 3)
- tbx16 (T-box transcription factor 16)
- tbx6 (T-box transcription factor 6)
- tbxta (T-box transcription factor Ta)
- wnt11 (wingless-type MMTV integration site family, member 11)
- wnt3 (wingless-type MMTV integration site family, member 3)
- wnt3a (wingless-type MMTV integration site family, member 3A)
- wnt5b (wingless-type MMTV integration site family, member 5b)
- wnt7ba (wingless-type MMTV integration site family, member 7Ba)
- wnt8-2 (protein Wnt-8a ORF2)
